Relations of Homo sapiens CEP85 in curated interaction databases, through Pathway Commons

CEP85 interacts with AGO1 (BioGRID) [PMID 29395067]; AGO2 (BioGRID) [PMID 29395067]; AGO3 (BioGRID) [PMID 29395067]; ALMS1 (BioGRID) [PMID 29395067]; AMOT (BioGRID) [PMID 34079125]; ANAPC2 (BioGRID) [PMID 34079125]; ANKRD17 (BioGRID) [PMID 29395067]; APC (BioGRID) [PMID 29395067]; APOO (BioGRID) [PMID 32877691]; ARHGAP32 (BioGRID) [PMID 29395067]; ATG16L1 (BioGRID) [PMID 37689310]; BMI1 (IntAct) [PMID 34316702]; C9orf163 (BioGRID) [PMID 33961781]; CCDC138 (BioGRID) [PMID 29395067]; CCDC14 (BioGRID) [PMID 24613305]; CELF1 (BioGRID) [PMID 29395067]; CENPJ (IntAct/BioGRID) [PMID 24613305, 26638075]; CEP128 (IntAct/BioGRID) [PMID 26638075]; CEP131 (BioGRID) [PMID 29395067]; CEP135 (IntAct/BioGRID) [PMID 26638075, 34079125]; CEP152 (IntAct/BioGRID) [PMID 24613305, 26638075, 29395067]; CEP192 (BioGRID) [PMID 22895009, 24613305, 29395067]; CEP350 (BioGRID) [PMID 29395067]; CEP44 (IntAct/BioGRID) [PMID 26186194, 26638075, 28514442, 33961781]; CEP63 (IntAct/BioGRID) [PMID 24613305, 26638075].
CEP85 interacts with CLEC11A (IntAct/BioGRID) [PMID 26186194, 28514442, 33961781]; CNOT1 (BioGRID) [PMID 29395067]; CNOT10 (BioGRID) [PMID 29395067]; CNOT11 (BioGRID) [PMID 29395067]; CNOT2 (BioGRID) [PMID 29395067]; CNOT3 (BioGRID) [PMID 29395067]; CNOT6L (BioGRID) [PMID 29395067]; CNOT7 (BioGRID) [PMID 29395067]; CNOT9 (BioGRID) [PMID 29395067]; CNTROB (IntAct/BioGRID) [PMID 26638075]; CPEB1 (IntAct/BioGRID) [PMID 35140242]; CPEB4 (BioGRID) [PMID 29395067]; CRYAA (BioGRID) [PMID 33961781]; DAZL (BioGRID) [PMID 29395067]; DCAF11 (BioGRID) [PMID 37689310]; DCAF4 (BioGRID) [PMID 37689310]; DCP1A (BioGRID) [PMID 29395067]; DEUP1 (BioGRID) [PMID 24613305]; DIABLO (BioGRID) [PMID 32877691]; DTX2 (BioGRID) [PMID 35198878]; DUSP16 (BioGRID) [PMID 33961781]; EGLN3 (IntAct/BioGRID) [PMID 26972000]; EIF4ENIF1 (BioGRID) [PMID 29395067]; ENTR1 (BioGRID) [PMID 29395067]; ETV6 (IntAct/BioGRID) [PMID 35140242].
CEP85 interacts with EWSR1 (BioGRID) [PMID 24999758]; EYA2 (IntAct/BioGRID) [PMID 27880917]; FAM120C (BioGRID) [PMID 29395067]; FAM193A (BioGRID) [PMID 29395067]; FBF1 (IntAct/BioGRID) [PMID 26638075]; FGFR4 (IntAct/BioGRID) [PMID 35384245]; FUBP3 (BioGRID) [PMID 29395067]; GARRE1 (BioGRID) [PMID 29395067]; GIGYF1 (BioGRID) [PMID 29395067]; GLI2 (IntAct/BioGRID) [PMID 35140242]; GLI3 (IntAct/BioGRID) [PMID 35140242]; GNB2 (BioGRID) [PMID 37689310]; GUSBP5 (BioGRID) [PMID 33961781]; HDLBP (BioGRID) [PMID 36244648]; HELZ (BioGRID) [PMID 29395067]; HNF4A (BIND) [PMID 14988562]; HNRNPC (IntAct/BioGRID) [PMID 30021884]; HOOK2 (IntAct) [PMID 34882091]; KCMF1 (IntAct/BioGRID) [PMID 26186194, 28514442, 33961781]; KRT19 (BioGRID) [PMID 34079125]; KRT8 (BioGRID) [PMID 34079125]; LATS1 (BioGRID) [PMID 34079125]; LATS2 (BioGRID) [PMID 24255178]; LNX1 (IntAct/BioGRID) [PMID 32296183]; LSM14A (BioGRID) [PMID 29395067].
CEP85 interacts with LZTS2 (BioGRID) [PMID 29395067]; MAP3K1 (BioGRID) [PMID 25260751]; MARF1 (BioGRID) [PMID 29395067]; MASTL (IntAct/BioGRID) [PMID 26496610]; MEX3B (BioGRID) [PMID 29395067]; MFHAS1 (IntAct/BioGRID) [PMID 29513927]; MIF (BioGRID) [PMID 35271311]; MKRN2 (BioGRID) [PMID 29395067]; MOV10 (BioGRID) [PMID 22658674, 29395067]; MUSK (IntAct/BioGRID) [PMID 35384245]; MYCN (BioGRID) [PMID 35013218]; NCAPH (IntAct/BioGRID) [PMID 26496610]; NDC80 (BioGRID) [PMID 34079125]; NINL (IntAct/BioGRID) [PMID 26638075]; NR2C2 (BioGRID) [PMID 30463901]; NTAQ1 (IntAct/BioGRID) [PMID 28514442, 32296183, 33961781]; NUP155 (BioGRID) [PMID 34079125]; NUP35 (BioGRID) [PMID 32344865]; NXF1 (BioGRID) [PMID 22658674]; ODF2 (IntAct/BioGRID) [PMID 26638075]; OFD1 (IntAct/BioGRID) [PMID 26638075, 29395067]; OTUD4 (BioGRID) [PMID 29395067]; PATL1 (BioGRID) [PMID 29395067]; PCM1 (IntAct/BioGRID) [PMID 26638075, 34079125]; PLK4 (BioGRID) [PMID 24613305, 27872092].
CEP85 interacts with PRRC2A (BioGRID) [PMID 29395067]; PRRC2B (BioGRID) [PMID 29395067]; PSMA6 (BioGRID) [PMID 26472760]; PSMA7 (BioGRID) [PMID 26472760]; PSMB5 (BioGRID) [PMID 26472760]; PSMC2 (BioGRID) [PMID 26472760]; PSMD14 (BioGRID) [PMID 30745168]; PTPN21 (BioGRID) [PMID 28675297]; PUM1 (BioGRID) [PMID 29395067]; R3HDM2 (BioGRID) [PMID 29395067]; RAF1 (BioGRID) [PMID 36244648]; RBM11 (IntAct) [PMID 35914814]; RBM47 (BioGRID) [PMID 29395067]; RBMS1 (BioGRID) [PMID 29395067]; RC3H1 (BioGRID) [PMID 29395067]; RC3H2 (BioGRID) [PMID 29395067]; RET (BioGRID) [PMID 26638075, 34079125]; RNF214 (BioGRID) [PMID 29395067]; RNF8 (IntAct/BioGRID) [PMID 32296183]; RPGRIP1 (IntAct/BioGRID) [PMID 26638075]; RPGRIP1L (IntAct/BioGRID) [PMID 26638075]; SAMD4A (IntAct) [PMID 36931259]; SAMD4B (BioGRID) [PMID 29395067]; SAV1 (IntAct/BioGRID) [PMID 24255178]; SDCBP (IntAct/BioGRID) [PMID 32296183].
CEP85 interacts with SEC16A (BioGRID) [PMID 29395067]; SMAP2 (BioGRID) [PMID 29395067]; SMG5 (BioGRID) [PMID 29395067]; SMG7 (BioGRID) [PMID 29395067]; SOX13 (IntAct/BioGRID) [PMID 26186194, 28514442, 33961781]; SOX5 (IntAct/BioGRID) [PMID 26186194, 28514442, 33961781]; SPICE1 (IntAct/BioGRID) [PMID 26638075]; SQSTM1 (BioGRID) [PMID 34079125]; SSX2IP (IntAct/BioGRID) [PMID 26638075]; STAU1 (BioGRID) [PMID 36232890]; STIL (IntAct/BioGRID) [PMID 26638075, 34079125]; SYNE3 (BioGRID) [PMID 34079125]; TERF1 (IntAct/BioGRID) [PMID 21044950]; TIPARP (BioGRID) [PMID 35439318]; TLE2 (BioGRID) [PMID 37689310]; TNIP2 (BioGRID) [PMID 27609421]; TNKS1BP1 (BioGRID) [PMID 29395067]; TNRC6A (BioGRID) [PMID 29395067]; TNRC6B (BioGRID) [PMID 29395067]; TNRC6C (BioGRID) [PMID 29395067]; TRAF2 (IntAct/BioGRID) [PMID 30561431]; TRAF4 (IntAct/BioGRID) [PMID 32296183]; TRIM25 (BioGRID) [PMID 29117863]; TRIM37 (BioGRID) [PMID 32908313]; TRIM67 (BioGRID) [PMID 36215168].
CEP85 interacts with UBA1 (IntAct) [PMID 25260751]; UBAP2L (BioGRID) [PMID 29395067]; UBE2N (IntAct) [PMID 25260751]; UBE2V1 (IntAct) [PMID 25260751]; UNK (BioGRID) [PMID 29395067]; VCL (BioGRID) [PMID 34079125]; VIM (BioGRID) [PMID 34079125]; WDCP (BioGRID) [PMID 29395067]; XPO1 (BioGRID) [PMID 26673895]; YTHDF1 (BioGRID) [PMID 29395067]; YTHDF2 (BioGRID) [PMID 29395067]; YTHDF3 (BioGRID) [PMID 29395067]; ZC3H7A (BioGRID) [PMID 29395067, 30995489]; ZC3HAV1 (BioGRID) [PMID 29395067]; ZFP36 (BioGRID) [PMID 29395067]; ZFP36L1 (IntAct) [PMID 36931259]; ZRANB1 (BioGRID) [PMID 35944360].